Eulemur mongoz: curated Gene Ontology annotations
Source: UniProt-GOA
Evidence codes: ISS sequence or structural similarity

NADH dehydrogenase (ubiquinone) activity (molecular function, GO:0008137)
- MT-ND4L (NADH-ubiquinone oxidoreductase chain 4L): enables, ISS

mitochondrial inner membrane (cellular component, GO:0005743)
- MT-CYB (Cytochrome b): located in, ISS
- MT-ND4L: located in, ISS

respiratory chain complex I (cellular component, GO:0045271)
- MT-ND4L: part of, ISS
